# tubulin-dependent ATPase activity

Organism: Sus scrofa
Source: Gene Ontology annotations
Aspect: molecular function
Evidence codes: IEA electronic annotation

Catalysis of the reaction: ATP + H2O = ADP + phosphate. This reaction requires the presence of a tubulin dimer to accelerate release of ADP and phosphate.

Genes annotated directly (1):
- KIF18A (kinesin family member 18A): enables, IEA

Identifier: GO:0070463
Synonyms: tubulin-activated ATPase activity
Parent terms: is a ATP-dependent activity
